autosomal recessive nonsyndromic deafness 6
Xenopus tropicalis, Alliance of Genome Resources disease annotations

An autosomal recessive nonsyndromic deafness that is characterized by prelingual onset with severe to profound, stable hearing loss and has material basis in mutation in the TMIE gene on chromosome 3p21.

Identifier: DOID:0110512
Synonyms: autosomal recessive deafness 6; AUTOSOMAL RECESSIVE NONSYNDROMIC HEARING LOSS 6; DFNB6; neurosensory nonsyndromic recessive deafness 6; NSRD6; TMIE-RELATED CONDITION
Parent terms: is a autosomal recessive nonsyndromic deafness
Evidence codes: IEA electronic annotation

Associated genes (1):
- tmie (transmembrane inner ear): implicated via orthology, IEA based on TMIE (Hsa)
